Organism: Homo sapiens
Source: Probes & Drugs

Targets (7):
- CYP1A2 (cytochrome P450 family 1 subfamily A member 2): biochemical pActivity 4.4
- MAPK1 (mitogen-activated protein kinase 1): biochemical pActivity 7.0
- TSHR (thyroid stimulating hormone receptor): biochemical pActivity 4.85
- CYP3A4 (cytochrome P450 family 3 subfamily A member 4): biochemical pActivity 4.5
- KDM4E (lysine demethylase 4E): biochemical pActivity 4.4
- ALDH1A1 (aldehyde dehydrogenase 1 family member A1): biochemical pActivity 4.6
- ALOX15 (arachidonate 15-lipoxygenase): biochemical pActivity 4.8

Compound: PD132265
